Organism: Homo sapiens
Source: Harmonizome dataset Kinase Library Serine Threonine Kinome Atlas
Set type: kinase
Association: substrate-kinase associations from high-thorughput phosphoproteomics data
Measurement: protein phosphorylation by PSPA

Genes (100):
CIT, RNPS1, RIMBP2, SYNPO2L, ZDHHC5, ZDHHC8, FIP1L1, CROCC, GLCCI1, YTHDC1, RBM14, MICALL2, PPP1R18, IQCC, TJP2, BSN, TRA2A, SCAF1, RBM4, LBR, ACIN1, HEXIM1, SLBP, PROB1, BOP1,
SRSF1, CEP135, HIVEP2, CDC42BPG, PRPF38B, TRIOBP, CEP164, DUSP9, ZC3HAV1, GRAMD1B, HPS3, PHLDB1, PPME1, EXOC3L2, SRSF3, SRSF2, CDK5RAP2, PITPNM2, MPRIP, CUL9, AMPH, PPIL4, CENPA, CREBZF, NOM1,
GAS2L1, AEBP2, PHF6, WDR4, USB1, SLAIN2, PRM2, CDT1, SYN1, ANKRD6, RGS14, CHERP, CHKB, PHF3, CLINT1, SMARCC2, SMARCC1, NCOA5, PGR, UBAC1, RBM23, HERC2, DROSHA, CARHSP1, ZC3H13,
SRRM1, EI24, KIF1C, CT83, CLASP2, NOLC1, MED9, METTL14, FBRS, MAST1, MAST3, SETD1A, RBM8A, ZNF318, SRRM2, SCAF11, SPTBN1, REV3L, SIPA1L3, MTCL2, KANK3, IRF2BP2, IRF2BP1, IRF2BPL, MTCL1

Gene list: SRPK2
SRSF protein kinase 2.  (NCBI Entrez Gene Database, 6733)
